Cell type: Mesenchymal cell, Bladder, Transitional cell carcinoma
Species: Mus musculus
Database: CellMarker 2.0
Cell Ontology: CL:0008019
Papers: Gelsolin-like actin-capping protein has prognostic value and promotes tumorigenesis and epithelial-mesenchymal transition via the Hippo signaling pathway in human bladder cancer. Therapeutic advances in medical oncology 2019 (PMID 31068979)
Tissue: Bladder
Condition: Transitional cell carcinoma

Marker genes (2):
- vimentin: experiment (PMID 31068979)
- N-cadherin: experiment (PMID 31068979)
